Organism: Mus musculus
Source: miEAA, GO Annotations indirect mature

microRNAs (3):
mmu-miR-15a-5p, mmu-miR-541-5p, mmu-miR-7b-5p

microRNA set: negative regulation of transcription from RNA polymerase II promoter in response to stress (GO:0097201)
